GO term: actin filament uncapping
Species: Gallus gallus
Database: Gene Ontology annotations
Description: The removal of capping protein from the end of actin filaments to free the ends for addition, exchange or removal of further actin subunits.
Identifier: GO:0051695
Synonyms: F-actin uncapping
Parent terms: is a positive regulation of actin filament depolymerization
Child terms with annotated genes: barbed-end actin filament uncapping (1)
Aspect: biological process
Evidence codes: IEA electronic annotation

Genes annotated directly (1):
- ACTN2 (actinin alpha 2): involved in, IEA

Further genes annotated to more specific terms (1):
CARMIL1
